Organism: Homo sapiens
Source: miEAA, NPInter mature

microRNAs (4):
hsa-miR-136-3p hsa-miR-193b-3p hsa-miR-495-3p hsa-miR-5688

microRNA set: ACOT9
